Set: SKMEL28 SKIN TenPx06
Species: Homo sapiens
Database: Enrichr library CCLE Proteomics 2020
Set type: proteins with high abundance in a cell line or tissue by mass spectrometry
Resource: https://portals.broadinstitute.org/ccle

Genes (473):
ABCC6, ABCD1, ABHD12, ABHD2, ABTB1, ACADM, ACO2, ACOT7, ACSL3, ADAMTSL1, ADCY10, ADGRG1, AGA, AGTRAP, AKIRIN1, ALG6, ANKIB1, ANKS1A, ANKS1B, AP5B1, APOBEC3G, APOD, ARFGEF2, ARHGAP24, ARHGEF11,
ARL6IP5, ARMC8, ARMC9, ARMCX1, ARMCX2, ARMCX3, ARV1, ASAH1, ATM, ATOX1, ATP12A, ATP13A2, ATP1A4, ATP1B3, ATP2B2, ATP2B4, ATP6AP1, ATP6V0A1, ATP6V0D1, ATP6V0D2, ATP6V1B2, ATP6V1C1, ATP6V1C2, ATP6V1E1, ATP6V1F,
ATP6V1G1, ATP6V1H, ATRAID, BCAP29, BCHE, BCL2L13, BDH1, BNC2, BST1, BTD, BTG3, C1orf21, C2CD2, CABLES1, CAPG, CAPS, CCDC112, CCDC134, CCDC14, CCPG1, CCSER2, CD109, CD320, CD81, CDH7,
CDKL5, CEACAM1, CENPN, CEP57L1, CHCHD5, CHD1, CHI3L1, CHPF, CHPT1, CHST11, CHST12, CLCN3, CLCN7, CLSTN2, CNP, COMMD9, COMT, COX17, CPEB3, CPQ, CREB3L2, CRELD1, CRISP3, CSPG4, CSRP3,
CTBS, CTSB, CTSH, CTSK, CYB5R1, CYP27A1, CYP2J2, CYP3A5, CYP4V2, CYP7B1, CYTH3, DAAM2, DCT, DDX27, DDX60L, DHRS1, DIPK1B, DNAJC16, DNAJC5, DOCK10, DOCK7, DRAM2, DZIP3, EBF1, EFCAB14,
EFCAB5, ELOA, ELOVL2, EMC9, ENTPD1, ENTPD6, EOGT, EPHA4, EVA1A, EXT2, F8, FABP7, FAM219A, FANCB, FANCL, FAR1, FARP2, FASTKD1, FBN3, FBXO6, FBXO7, FGFR1OP2, FGL2, FRMD4A, FRMD5,
FUCA1, G6PC3, GALNT2, GBA1, GCAT, GFM1, GGA1, GGA2, GGCX, GGH, GJB1, GK, GLA, GLMP, GM2A, GNAI2, GNB1, GNPTAB, GNPTG, GPR143, GPX1, GRAMD4, GSN, GSTO1, GZF1,
HACL1, HADHA, HADHB, hCG 1988162, HEXA, HEXB, HK2, HK3, HMGCL, HP1BP3, HPS4, HSD17B12, HTRA1, ICAM1, ICMT, IDS, IER3IP1, IFNAR2, IGF2R, IGSF8, IL1RAP, IL36G, IMMT, INPP5F, INSIG2,
ITGA7, ITGB8, ITIH5, ITPKB, ITPR1, KCNAB2, KCNN3, KDELR3, KIAA2013, KIF7, KLB, KNDC1, LAMA1, LARGE1, LDOC1, LEPROT, LEPROTL1, LMF2, LRRC17, LXN, LYST, MAP3K5, MAPK11, MBOAT1, MCAM,
MCCC1, MCTP2, MELTF, MESD, METTL9, MFF, MFGE8, MFSD1, MFSD12, MGAM, MGAT1, MGRN1, MIA, MICAL1, MICAL3, MICOS10, MICOS13, MIGA1, MIGA2, MIMS1, MIMS2, MITF, MLANA, MLIP, MNS1,
MOSPD2, MPV17, MREG, MTCH1, MTHFSD, MTX1, MTX2, MUL1, MYDGF, MYH15, MYO18B, MYO5A, MYO7A, MYO9B, NAGA, NAGPA, NARS2, NBL1, NEUROD1, NF1, NIPA2, NIPAL3, NLGN1, NMNAT1, NOTCH2NLA,
NT5DC3, NUCB2, NUP50, OAT, OCA2, OPA1, ORAI1, OSGEPL1, OSTM1, PARL, PAX3, PCDHB13, PCDHGC3, PCDHGC4, PDE3B, PDE8A, PEAK1, PEDS1, PEX12, PIAS3, PIGA, PIGB, PIGH, PIP4K2A, PKD2,
PLEKHB2, PLSCR1, PLSCR4, PLXNC1, PMEL, POMGNT1, POMGNT2, PPFIBP1, PPM1K, PRAME, PRKAR1A, PRKAR1B, PRNP, PROS1, PSCA, PTPN1, PUSL1, QDPR, QPCT, QPCTL, RAB17, RAB27A, RAB32, RAB38, RAB5C,
RAB7A, RALB, RALBP1, RAP2B, RASA2, RBAK, RELL1, RER1, RETREG2, RETSAT, RHOG, RHOQ, RIMS3, RLBP1, RMDN2, RNF185, RPF1, RPUSD3, RUNX2, RXYLT1, RYK, S100B, SAMM50, SCIN, SDC3,
SEC22B, SELENON, SELENOT, SEMA6A, SESN3, SFRP1, SGCB, SGCD, SGSM2, SH3BP4, SIL1, SIRPA, SLC15A4, SLC16A6, SLC1A4, SLC23A2, SLC24A5, SLC25A11, SLC25A16, SLC25A26, SLC25A32, SLC27A1, SLC27A3, SLC33A1, SLC35A5,
SLC35B2, SLC35C1, SLC35F5, SLC37A2, SLC39A3, SLC41A2, SLC41A3, SLC43A3, SLC47A1, SLC67A1, SMIM12, SMPD1, SMPD2, SNX19, SNX8, SOAT1, SORT1, SOX10, SPG11, SPRR1A, SSR3, SSR4, ST3GAL4, ST3GAL6, STIM1,
STOML1, STX12, STX7, SUCO, SUMF1, SVIP, SYNGR1, TBC1D10A, TBC1D20, TBC1D7, TDRD7, TECR, TENT5A, TFE3, THEM4, TIMM50, TIMMDC1, TMEM101, TMEM120B, TMEM131, TMEM161B, TMEM164, TMEM201, TMEM214, TMEM222,
TMEM237, TMEM242, TMEM39A, TMEM9B, TMF1, TMUB2, TMX4, TNC, TNS1, TPST2, TRABD, TREX1, TRIM33, TRIM63, TRMT2A, TRMU, TRO, TRPV2, TSHZ2, TSPAN4, TSPO, TTC13, TULP3, TYRP1, UBE2J1,
USE1, USP18, USP33, VAMP2, VAMP3, VASH1, VKORC1, VMA12, VPS26C, WARS2, WDFY1, WDR11, WDR81, WDR91, WHRN, YIF1B, YIPF4, YIPF5, ZCCHC17, ZFYVE16, ZKSCAN5, ZNF557, ZNF808
